Set: Bronchiolitis Obliterans Organizing Pneumonia
Species: Homo sapiens
Database: Harmonizome dataset DisGeNET Gene-Disease Associations
Description: An obstructive lung disease that involves granulation tissue plugs within lumens of small airways, sometimes with complete obstruction of small airways and granulation tissue extending into alveolar ducts and alveoli. (Human Disease Ontology, DOID_2798)
Link: https://www.disgenet.org/browser/0/1/0/C0242770
Set type: disease
Association: gene-disease associations curated from genetic association studies
Measurement: genetic association by data aggregation from genome-wide association and other genetic association studies

Genes (14):
TOMM5, HDAC2, TNFRSF1B, ING4, COP1, CD68, CXCL8, UNC119, SFTPA1, CRP, NR3C1, CD163, TNF, TNFRSF1A
